# complex cortical dysplasia with other brain malformations 14B

Organism: Mus musculus
Source: Alliance of Genome Resources disease annotations
Evidence codes: IEA electronic annotation

A complex cortical dysplasia with other brain malformations that is characterized by strikingly restricted polymicrogyria limited to the cortex surrounding the Sylvian fissure and that has material basis in homozygous deletion of one 15-bp tandem repeat in a regulatory region of exon 1m of the ADGRG1 gene on chromosome 16q21.

Associated genes (1):
- Adgrg1 (adhesion G protein-coupled receptor G1): implicated via orthology, IEA based on ADGRG1 (Hsa)

Identifier: DOID:0080924
Synonyms: bilateral perisylvian polymicrogyria; bilateral perisylvian polymicrogyria with autosomal recessive inheritance; BPP; BPPR; BPPX; CBPS
Parent terms: is a autosomal recessive disease; is a polymicrogyria; is a complex cortical dysplasia with other brain malformations; is a intellectual disability; is a syndrome; is a Multiple Abnormalities
